# dendritic spine development

Organism: Xenopus laevis
Source: Gene Ontology annotations
Aspect: biological process
Evidence codes: ISS sequence or structural similarity

The process whose specific outcome is the progression of the dendritic spine over time, from its formation to the mature structure. A dendritic spine is a protrusion from a dendrite and a specialized subcellular compartment involved in synaptic transmission.

Genes annotated directly (1):
- ephb1.S (EPH receptor B1 S homeolog): acts upstream of or within, ISS

Identifier: GO:0060996
Parent terms: is a anatomical structure development; part of dendrite development
Child terms with annotated genes: dendritic spine morphogenesis (1)
